Organism: Homo sapiens
Source: Enrichr library BioPlanet 2019
Set type: genes taking part in a curated pathway
Resource: https://tripod.nih.gov/bioplanet/

Genes (13):
ITGA2 ITGB1 GP5 COL1A1 GP1BB GP9 FYN FCER1G COL1A2 GP1BA GP6 VWF LYN

Gene set: Platelet adhesion to exposed collagen
